# alpha-keto amide reductase activity

Organism: Saccharomyces cerevisiae S288C
Source: Gene Ontology annotations
Aspect: molecular function
Evidence codes: IDA direct assay

Catalysis of the reaction: alpha-keto amide + 2 H+ (from donor) = (R)-hydroxy amide. Alpha-keto amides are of the form R-CO-CONH2, where R may be aromatic or aliphatic.

Genes annotated directly (1):
- YDL124W (aldo-keto reductase superfamily protein): enables, IDA PMID:15564669

Identifier: GO:0051268
Parent terms: is a oxidoreductase activity, acting on the aldehyde or oxo group of donors
